Organism: Homo sapiens
Source: miEAA, miRWalk GO mature

microRNAs (4):
hsa-miR-484, hsa-miR-10a-5p, hsa-miR-16-5p, hsa-miR-99a-5p

microRNA set: GO0032036 myosin heavy chain binding
